# ZNF451

Organism: Homo sapiens
Source: miEAA, miRTarBase mature

microRNAs (140):
- hsa-let-7e-5p
- hsa-miR-101-5p
- hsa-miR-124-3p
- hsa-miR-1247-3p
- hsa-miR-1273h-5p
- hsa-miR-1285-3p
- hsa-miR-1285-5p
- hsa-miR-1297
- hsa-miR-145-5p
- hsa-miR-149-3p
- hsa-miR-1827
- hsa-miR-183-3p
- hsa-miR-1908-5p
- hsa-miR-1910-3p
- hsa-miR-196a-3p
- hsa-miR-203a-3p
- hsa-miR-20b-3p
- hsa-miR-2114-5p
- hsa-miR-219b-3p
- hsa-miR-24-3p
- hsa-miR-2682-5p
- hsa-miR-26a-5p
- hsa-miR-26b-5p
- hsa-miR-302f
- hsa-miR-30b-3p
- hsa-miR-30c-1-3p
- hsa-miR-30c-2-3p
- hsa-miR-3122
- hsa-miR-3187-5p
- hsa-miR-3188
- hsa-miR-320a-3p
- hsa-miR-320b
- hsa-miR-320c
- hsa-miR-320d
- hsa-miR-335-5p
- hsa-miR-34b-5p
- hsa-miR-3606-3p
- hsa-miR-3612
- hsa-miR-3613-3p
- hsa-miR-3614-5p
- hsa-miR-3622a-3p
- hsa-miR-3622b-3p
- hsa-miR-3664-3p
- hsa-miR-3689a-3p
- hsa-miR-3689b-3p
- hsa-miR-3689c
- hsa-miR-3689d
- hsa-miR-371a-5p
- hsa-miR-371b-5p
- hsa-miR-372-5p
- hsa-miR-373-5p
- hsa-miR-383-3p
- hsa-miR-3913-5p
- hsa-miR-4277
- hsa-miR-4284
- hsa-miR-4293
- hsa-miR-4318
- hsa-miR-4327
- hsa-miR-4329
- hsa-miR-4423-3p
- hsa-miR-4429
- hsa-miR-4433a-3p
- hsa-miR-4452
- hsa-miR-4465
- hsa-miR-4474-3p
- hsa-miR-449c-5p
- hsa-miR-450a-1-3p
- hsa-miR-4524a-3p
- hsa-miR-4537
- hsa-miR-455-3p
- hsa-miR-4666a-5p
- hsa-miR-4695-3p
- hsa-miR-4695-5p
- hsa-miR-4712-5p
- hsa-miR-4728-5p
- hsa-miR-4738-3p
- hsa-miR-4756-3p
- hsa-miR-4767
- hsa-miR-4768-3p
- hsa-miR-4790-3p
- hsa-miR-510-5p
- hsa-miR-512-5p
- hsa-miR-513a-3p
- hsa-miR-513c-3p
- hsa-miR-5189-5p
- hsa-miR-5195-3p
- hsa-miR-526b-5p
- hsa-miR-548a-3p
- hsa-miR-548ao-5p
- hsa-miR-548ar-3p
- hsa-miR-548ax
- hsa-miR-548az-3p
- hsa-miR-548e-3p
- hsa-miR-548f-3p
- hsa-miR-548g-3p
- hsa-miR-5582-3p
- hsa-miR-5588-3p
- hsa-miR-5690
- hsa-miR-5692a
- hsa-miR-5697
- hsa-miR-584-3p
- hsa-miR-612
- hsa-miR-6134
- hsa-miR-616-5p
- hsa-miR-624-3p
- hsa-miR-6499-3p
- hsa-miR-6499-5p
- hsa-miR-650
- hsa-miR-6500-3p
- hsa-miR-6511a-5p
- hsa-miR-6512-3p
- hsa-miR-6513-5p
- hsa-miR-6516-5p
- hsa-miR-661
- hsa-miR-663a
- hsa-miR-6720-3p
- hsa-miR-6720-5p
- hsa-miR-6779-5p
- hsa-miR-6780a-5p
- hsa-miR-6785-5p
- hsa-miR-6787-5p
- hsa-miR-6788-5p
- hsa-miR-6799-5p
- hsa-miR-6802-5p
- hsa-miR-6808-5p
- hsa-miR-6815-5p
- hsa-miR-6830-5p
- hsa-miR-6851-5p
- hsa-miR-6854-5p
- hsa-miR-6860
- hsa-miR-6865-5p
- hsa-miR-6883-5p
- hsa-miR-6893-5p
- hsa-miR-7106-5p
- hsa-miR-770-5p
- hsa-miR-7977
- hsa-miR-887-5p
- hsa-miR-9-3p
- hsa-miR-939-3p
- hsa-miR-940
